Organism: Bos taurus
Source: Gene Ontology annotations
Aspect: biological process
Evidence codes: IEA electronic annotation

Genes annotated directly: involved in, IEA (5):
- SSTR2 (somatostatin receptor 2)
- SSTR1 (somatostatin receptor 1)
- SST (somatostatin)
- SSTR3 (somatostatin receptor 3)
- SSTR5 (somatostatin receptor 5)

GO term: somatostatin signaling pathway
A G protein-coupled receptor signaling pathway initiated by somatostatin binding to a somatostatin receptor (SSTR), and ending with the regulation of a downstream cellular process, e.g. transcription.
Identifier: GO:0038170
Synonyms: somatostatin signalling pathway; somatostatin-activated somatostatin receptor signaling pathway; somatostatin-mediated signaling pathway; somatotrophin release inhibiting factor signaling pathway; SRIF signaling pathway; SST signaling pathway
Parent terms: is a hormone-mediated signaling pathway; is a somatostatin receptor signaling pathway
